Organism: Homo sapiens
Source: miEAA, NPInter mature

microRNAs (94):
hsa-miR-10a-3p, hsa-miR-10b-3p, hsa-miR-1184, hsa-miR-1197, hsa-miR-1237-3p, hsa-miR-124-3p, hsa-miR-1248, hsa-miR-1276, hsa-miR-1296-5p, hsa-miR-1298-5p, hsa-miR-1301-3p, hsa-miR-1323, hsa-miR-149-3p, hsa-miR-15a-3p, hsa-miR-15b-3p, hsa-miR-15b-5p, hsa-miR-16-1-3p, hsa-miR-181a-3p, hsa-miR-181b-5p, hsa-miR-181c-3p, hsa-miR-181d-5p, hsa-miR-195-3p, hsa-miR-196a-3p, hsa-miR-196b-3p, hsa-miR-200b-3p,
hsa-miR-200c-3p, hsa-miR-202-3p, hsa-miR-223-3p, hsa-miR-2909, hsa-miR-296-3p, hsa-miR-299-3p, hsa-miR-302f, hsa-miR-3064-3p, hsa-miR-30a-3p, hsa-miR-30b-3p, hsa-miR-30c-1-3p, hsa-miR-30d-3p, hsa-miR-30e-3p, hsa-miR-3129-5p, hsa-miR-3161, hsa-miR-3182, hsa-miR-326, hsa-miR-330-3p, hsa-miR-339-3p, hsa-miR-342-3p, hsa-miR-346, hsa-miR-370-3p, hsa-miR-371a-3p, hsa-miR-374b-3p, hsa-miR-380-3p,
hsa-miR-384, hsa-miR-412-3p, hsa-miR-424-3p, hsa-miR-424-5p, hsa-miR-4262, hsa-miR-4274, hsa-miR-4288, hsa-miR-429, hsa-miR-486-3p, hsa-miR-488-3p, hsa-miR-491-3p, hsa-miR-492, hsa-miR-497-3p, hsa-miR-501-3p, hsa-miR-502-3p, hsa-miR-502-5p, hsa-miR-504-5p, hsa-miR-506-3p, hsa-miR-509-3-5p, hsa-miR-509-3p, hsa-miR-511-5p, hsa-miR-520a-3p, hsa-miR-525-3p, hsa-miR-543, hsa-miR-548a-3p,
hsa-miR-548e-3p, hsa-miR-548f-3p, hsa-miR-548g-3p, hsa-miR-548o-3p, hsa-miR-548s, hsa-miR-548v, hsa-miR-563, hsa-miR-608, hsa-miR-632, hsa-miR-640, hsa-miR-650, hsa-miR-6504-3p, hsa-miR-663b, hsa-miR-665, hsa-miR-6893-3p, hsa-miR-762, hsa-miR-885-3p, hsa-miR-892a, hsa-miR-96-3p

microRNA set: TMEM41A
